snRNP Assembly
Homo sapiens, Harmonizome dataset Reactome Pathways 2024

Link: https://reactome.org/PathwayBrowser/#/R-HSA-191859
Set type: pathway
Association: protein-pathway associations from curated pathways
Measurement: association by literature curation

Genes (53):
- AAAS (aladin WD repeat nucleoporin)
- CLNS1A (chloride nucleotide-sensitive channel 1A)
- DDX20 (DEAD-box helicase 20)
- GEMIN2 (gem nuclear organelle associated protein 2)
- GEMIN4 (gem nuclear organelle associated protein 4)
- GEMIN5 (gem nuclear organelle associated protein 5)
- GEMIN6 (gem nuclear organelle associated protein 6)
- GEMIN7 (gem nuclear organelle associated protein 7)
- GEMIN8 (gem nuclear organelle associated protein 8)
- NCBP1 (nuclear cap binding protein subunit 1)
- NCBP2 (nuclear cap binding protein subunit 2)
- NDC1 (NDC1 transmembrane nucleoporin)
- NUP107 (nucleoporin 107)
- NUP133 (nucleoporin 133)
- NUP153 (nucleoporin 153)
- NUP155 (nucleoporin 155)
- NUP160 (nucleoporin 160)
- NUP188 (nucleoporin 188)
- NUP205 (nucleoporin 205)
- NUP210 (nucleoporin 210)
- NUP214 (nucleoporin 214)
- NUP35 (nucleoporin 35)
- NUP37 (nucleoporin 37)
- NUP42 (nucleoporin 42)
- NUP43 (nucleoporin 43)
- NUP50 (nucleoporin 50)
- NUP54 (nucleoporin 54)
- NUP58 (nucleoporin 58)
- NUP62 (nucleoporin 62)
- NUP85 (nucleoporin 85)
- NUP88 (nucleoporin 88)
- NUP93 (nucleoporin 93)
- NUP98 (nucleoporin 98 and 96 precursor)
- PHAX (phosphorylated adaptor for RNA export)
- POM121 (POM121 transmembrane nucleoporin)
- POM121C (POM121 transmembrane nucleoporin C)
- PRMT5 (protein arginine methyltransferase 5)
- RAE1 (ribonucleic acid export 1)
- RANBP2 (RAN binding protein 2)
- SEC13 (SEC13 homolog, nuclear pore and COPII component)
- SEH1L (SEH1 like nucleoporin)
- SMN1 (survival of motor neuron 1, telomeric)
- SNRPB (small nuclear ribonucleoprotein polypeptides B and B1)
- SNRPD1 (small nuclear ribonucleoprotein D1 polypeptide)
- SNRPD2 (small nuclear ribonucleoprotein D2 polypeptide)
- SNRPD3 (small nuclear ribonucleoprotein D3 polypeptide)
- SNRPE (small nuclear ribonucleoprotein polypeptide E)
- SNRPF (small nuclear ribonucleoprotein polypeptide F)
- SNRPG (small nuclear ribonucleoprotein polypeptide G)
- SNUPN (snurportin 1)
- TGS1 (trimethylguanosine synthase 1)
- TPR (translocated promoter region, nuclear basket protein)
- WDR77 (WD repeat domain 77)
